Organism: Mus musculus
Source: DIANA-TarBase v9

Targets supported by HITS-CLIP (23):
- Map3k1 (mitogen-activated protein kinase kinase kinase 1)
- Plk3 (polo like kinase 3)
- Tbl1xr1 (Tbl1x/y related 1)
- Tmem184b (transmembrane protein 184b)
- Ppp4r1 (protein phosphatase 4, regulatory subunit 1)
- Smc1a (structural maintenance of chromosomes 1A)
- Dhx16 (DEAH-box helicase 16)
- Arid5b (AT-rich interaction domain 5B)
- Gata3 (GATA binding protein 3)
- Shcbp1 (Shc SH2-domain binding protein 1)
- Wnt9a (WNT family member 9A)
- Myb (Myb proto-oncogene, transcription factor)
- Ctsd (cathepsin D)
- Npepps (aminopeptidase puromycin sensitive)
- Trio (triple functional domain (PTPRF interacting))
- Mtarc2 (mitochondrial amidoxime reducing component 2)
- Bmpr1a (bone morphogenetic protein receptor, type 1A)
- Dnajc13 (DnaJ heat shock protein family (Hsp40) member C13)
- Prss8 (serine protease 8 (prostasin))
- Kif3a (kinesin family member 3A)
- Sik1 (salt inducible kinase 1)
- Lrp6 (low density lipoprotein receptor-related protein 6)
- Zbtb7b (zinc finger and BTB domain containing 7B)

microRNA: mmu-miR-5615-3p
